# PMC2518525-pone.0002847.s002.xls-Inc Genes AA-CA P 0 05-Unnamed 1 TEAD1

Organism: Homo sapiens
Source: Enrichr library Rummagene transcription factors
Set type: gene sets mined from supplementary tables of open-access papers
Resource: https://rummagene.com/

Genes (131):
- NPR3 (natriuretic peptide receptor 3)
- AMFR (autocrine motility factor receptor)
- COL18A1 (collagen type XVIII alpha 1 chain)
- PEX6 (peroxisomal biogenesis factor 6)
- NQO2 (N-ribosyldihydronicotinamide:quinone dehydrogenase 2)
- CES1P1 (carboxylesterase 1 pseudogene 1)
- LMOD1 (leiomodin 1)
- GFRA1 (GDNF family receptor alpha 1)
- WDR18 (WD repeat domain 18)
- SMUG1 (single-strand-selective monofunctional uracil-DNA glycosylase 1)
- SLC38A4 (solute carrier family 38 member 4)
- TP53I11 (tumor protein p53 inducible protein 11)
- SGCA (sarcoglycan alpha)
- PTMS (parathymosin)
- PSMB9 (proteasome 20S subunit beta 9)
- IL15 (interleukin 15)
- BASP1 (brain abundant membrane attached signal protein 1)
- PDE4DIP (phosphodiesterase 4D interacting protein)
- CDK11A (cyclin dependent kinase 11A)
- ARID5B (AT-rich interaction domain 5B)
- ARHGEF9 (Cdc42 guanine nucleotide exchange factor 9)
- GGTLC1 (gamma-glutamyltransferase light chain 1)
- GCFC2 (GC-rich sequence DNA-binding factor 2)
- DOCK10 (dedicator of cytokinesis 10)
- BST1 (bone marrow stromal cell antigen 1)
- SF1 (splicing factor 1)
- ALPL (alkaline phosphatase, biomineralization associated)
- GSTM3 (glutathione S-transferase mu 3)
- MTUS1 (microtubule associated scaffold protein 1)
- ADGRG1 (adhesion G protein-coupled receptor G1)
- EPB41L3 (erythrocyte membrane protein band 4.1 like 3)
- PPP1R12B (protein phosphatase 1 regulatory subunit 12B)
- SASH1 (SAM and SH3 domain containing 1)
- TOX (thymocyte selection associated high mobility group box)
- IGFBP3 (insulin like growth factor binding protein 3)
- FEZ1 (fasciculation and elongation protein zeta 1)
- N4BP2L1 (NEDD4 binding protein 2 like 1)
- HSPA2 (heat shock protein family A (Hsp70) member 2)
- GSTM1 (glutathione S-transferase mu 1)
- CPQ (carboxypeptidase Q)
- CRISPLD2 (cysteine rich secretory protein LCCL domain containing 2)
- SLC1A4 (solute carrier family 1 member 4)
- RPS26 (ribosomal protein S26)
- GSTT2B (glutathione S-transferase theta 2B)
- MYLK (myosin light chain kinase)
- ADCY9 (adenylate cyclase 9)
- GSTM4 (glutathione S-transferase mu 4)
- GSTT2 (glutathione S-transferase theta 2 (gene/pseudogene))
- DBN1 (drebrin 1)
- SOS1 (SOS Ras/Rac guanine nucleotide exchange factor 1)
- EFNB2 (ephrin B2)
- CRYZ (crystallin zeta)
- SYDE1 (synapse defective Rho GTPase activating protein 1)
- RTN2 (reticulon 2)
- ACOT2 (acyl-CoA thioesterase 2)
- OBSL1 (obscurin like cytoskeletal adaptor 1)
- LUZP2 (leucine zipper protein 2)
- PLA2G4C (phospholipase A2 group IVC)
- RNF216 (ring finger protein 216)
- PSMB8 (proteasome 20S subunit beta 8)
- ZFP36L2 (ZFP36 like 2 zinc finger CCCH-type)
- IGFBP5 (insulin like growth factor binding protein 5)
- NLGN1 (neuroligin 1)
- ACOT1 (acyl-CoA thioesterase 1)
- CRYBB2 (crystallin beta B2)
- PER3 (period circadian regulator 3)
- FOSL2 (FOS like 2, AP-1 transcription factor subunit)
- HPCAL1 (hippocalcin like 1)
- GGT3P (gamma-glutamyltransferase 3 pseudogene)
- OXTR (oxytocin receptor)
- GGT2P (gamma-glutamyltransferase 2, pseudogene)
- CACNB4 (calcium voltage-gated channel auxiliary subunit beta 4)
- FGF9 (fibroblast growth factor 9)
- CDK11B (cyclin dependent kinase 11B)
- MID1 (midline 1)
- ADA (adenosine deaminase)
- HSPB6 (heat shock protein family B (small) member 6)
- SRR (serine racemase)
- PARP12 (poly(ADP-ribose) polymerase family member 12)
- DDX17 (DEAD-box helicase 17)
- PDLIM7 (PDZ and LIM domain 7)
- RDH5 (retinol dehydrogenase 5)
- PTK2 (protein tyrosine kinase 2)
- GGTLC3 (gamma-glutamyltransferase light chain family member 3)
- INSIG1 (insulin induced gene 1)
- LSS (lanosterol synthase)
- RUNX1T1 (RUNX1 partner transcriptional co-repressor 1)
- GLIPR1 (GLI pathogenesis related 1)
- CA12 (carbonic anhydrase 12)
- CENPB (centromere protein B)
- ZRANB1 (zinc finger RANBP2-type containing 1)
- PDLIM2 (PDZ and LIM domain 2)
- EIF5AL1 (eukaryotic translation initiation factor 5A like 1)
- RCAN2 (regulator of calcineurin 2)
- GSTM2 (glutathione S-transferase mu 2)
- ATP6V0E2 (ATPase H+ transporting V0 subunit e2)
- RAB3B (RAB3B, member RAS oncogene family)
- RGS5 (regulator of G protein signaling 5)
- RPP25 (ribonuclease P/MRP subunit p25)
- TGFBI (transforming growth factor beta induced)
- KCNK2 (potassium two pore domain channel subfamily K member 2)
- HEY2 (hes related family bHLH transcription factor with YRPW motif 2)
- CRAT (carnitine O-acetyltransferase)
- MSX1 (msh homeobox 1)
- EFHD1 (EF-hand domain family member D1)
- AGAP1 (ArfGAP with GTPase domain, ankyrin repeat and PH domain 1)
- EIF5A (eukaryotic translation initiation factor 5A)
- POLR1D (RNA polymerase I and III subunit D)
- TNFAIP8 (TNF alpha induced protein 8)
- MICAL3 (microtubule associated monooxygenase, calponin and LIM domain containing 3)
- GGTLC2 (gamma-glutamyltransferase light chain 2)
- PSPH (phosphoserine phosphatase)
- NF2 (NF2, moesin-ezrin-radixin like (MERLIN) tumor suppressor)
- GGT1 (gamma-glutamyltransferase 1)
- CDKL1 (cyclin dependent kinase like 1)
- GSTM5 (glutathione S-transferase mu 5)
- OGFR (opioid growth factor receptor)
- SH2D4A (SH2 domain containing 4A)
- CX3CL1 (C-X3-C motif chemokine ligand 1)
- CES1 (carboxylesterase 1)
- QPCT (glutaminyl-peptide cyclotransferase)
- CCN5 (cellular communication network factor 5)
- NFIB (nuclear factor I B)
- AEBP1 (AE binding protein 1)
- PLPP1 (phospholipid phosphatase 1)
- KRR1 (KRR1 small subunit processome component)
- MICAL1 (microtubule associated monooxygenase, calponin and LIM domain containing 1)
- RPS26P11 (ribosomal protein S26 pseudogene 11)
- LTBP1 (latent transforming growth factor beta binding protein 1)
- MCUB (mitochondrial calcium uniporter dominant negative subunit beta)
- ELN (elastin)

Study: PMC2518525
